Curated Gene Ontology annotations of one organism
Evidence codes: IDA direct assay

defense response to Gram-negative bacterium (biological process, GO:0050829)
- C0HLU4 (Bacteriocin BAC79): involved in, IDA

defense response to Gram-positive bacterium (biological process, GO:0050830)
- C0HLU4: involved in, IDA

disruption of plasma membrane integrity in another organism (biological process, GO:0051673)
- C0HLU4: involved in, IDA

Organism: Weissella confusa
